GO term: regulation of calcium-mediated signaling
Species: Drosophila melanogaster
Database: Gene Ontology annotations
Description: Any process that modulates the frequency, rate or extent of calcium-mediated signaling, the process in which a cell uses calcium ions to convert an extracellular signal into a response.
Identifier: GO:0050848
Synonyms: regulation of calcium-mediated signalling
Parent terms: is a regulation of intracellular signal transduction
Regulates: regulates calcium-mediated signaling
Child terms with annotated genes: positive regulation of calcium-mediated signaling (7); regulation of calcineurin-mediated signaling (6); regulation of CAMKK-AMPK signaling cascade (1)
Aspect: biological process
Evidence codes: IBA biological aspect of ancestor; IDA direct assay

Genes annotated directly (1):
- Lst (Limostatin): involved in, IDA PMID:25651184

Genes annotated directly: involved in, IBA (4):
- smp-30 (Senescence marker protein-30)
- CG1840 (uncharacterized protein)
- SelG (Selenoprotein G)
- regucalcin (regucalcin)

Further genes annotated to more specific terms (13):
CG32086, CG33489, CG33490, htt, Ir64a, Ir8a, Ir92a, Nox, Orai, Pdfr, sgg, sra, TrpA1
